# KLM1

Organism: Homo sapiens
Source: Harmonizome dataset CCLE Cell Line Gene Expression Profiles
Set type: cell line
Association: gene-cell line associations by differential expression of gene across cell lines
Measurement: gene expression by microarray

A immortal human cell line cell that has the characteristics: Human cell line derived from pancreatic cancer. RCB1972 is derived from the same patient. TKG0490 (Deposited from Tohoku Univ.). (Cell Line Ontology, CLO_0050104)

High expression (433):
ELK1, PCNX3, POLR1A, PRICKLE3, PXN, SPOUT1, RBM10, TUBB4B, SMYD5, CHTF8, PGAP2, ANAPC2, ZDHHC5, AP1B1, SLC35A2, CCDC120, ZBTB7B, TTC31, MINK1, NOL6, GRIPAP1, LINC01816, CDK16, NELFB, ZC3H18,
MED22, USP5, TMEM203, GRHL2, SPTBN2, ARAF, MOCS3, PSMB2, WDR5, FOXM1, TNRC18, ZNF488, MTHFSD, C12orf43, MMGT1, NHSL3, MRPL19, UBE4B, DYNC2I2, SOX15, LYPD5, ARF3, OTUB1, INTS5, DHX38,
ARHGAP23, PLEKHG6, MLF2, RANBP10, UBA1, CAPN1, SCAF1, POLR1G, TMEM39B, SF3B3, LRRC71, SPPL3, SAMD10, DNAJC11, CIZ1, FBXL18, SMARCD1, COPS7A, ARFGAP2, PSMD5, MTSS2, NPLOC4, ZNF384, BRD3OS, PPP4R1,
ODF2, MEN1, TUBA1C, FUBP1, ICMT-DT, MFN2, TEX261, NCOA5, OGFR, OTUD5, TFE3, UBA3, ALOX15, DRG1, WIPF2, SYT5, HGS, NTN1, YWHAZ, SUV39H1, GSG1, RHNO1, CACNG4, RNF26, CNOT12,
ZDHHC12, IL36RN, FKBP4, COQ4, PPP1R13L, NOC2L, PCBP1, PELP1, EXOSC6, CLDN9, CDC6, NOP2, C5orf22, VAC14, UBE3B, FPGS, SLC27A4, ACTB, SOX13, ZNF385A, AGRN, AAAS, RPS6KA4, SF3B4, TRMT61A,
SLC25A1, PEX10, HCAR1, CRACDL, JADE2, LINC01465, KDM1A, RAB1B, TXLNA, NDE1, IRF6, RARG, CFAP263, ADRM1, FGFR3, KPNA6, TMPRSS13, RELA, TNK1, SPRYD3, CDCA4, TAF6L, SSRP1, EDC3, STIP1,
DLK2, RNF19B, NCAPD2, FMO9P, G3BP1, MTMR1, PCIF1, TP63, ARHGDIA, SETD1A, LOC100128840, NFYC, ZFPL1, PPL, C1QTNF6, KDF1, ESRRA, SNRNP40, CNOT3, VAV2, TRIM28, NOC4L, CCNF, ELMO3, UPK2,
CTNNA1, PEX13, UQCRC1, EPB41L1, EHMT1, SLC7A5, CITED4, GOT2, XRCC3, RUVBL1, CNOT1, PEF1, CHRM3, CBX8, SAMD15, VPS4A, SIX5, DHX35, FIGNL1, SLC16A2, TRAF7, ICMT, GABRP, MRPL49, PPP2CA,
DOLK, ZNF687, NDUFB11, GAPDH, RBM14, ARRDC1, PSMD3, TIMM17B, H2AX, BCL9L, SF3A1, E2F4, PACSIN3, FAM199X, HIPK3, NIBAN2, TNS4, BBS1, TMEM260, DPPA2, MARK2, PUSL1, CES1P1, PQBP1, TAF10,
DUSP11, CCDC22, SLC25A39, SNRNP27, PSMG2, KDM3B, MRPS2, LYNX1, CASC3, HMGCLL1, PADI3, MYL2, PRR12, SLC29A2, RNF208, RRS1, SH3GLB2, EIF4G1, HRG, PNO1, AATF, MON1B, PSME3, CFL1, PIGO,
NAT10, KICS2, ERF, MID1IP1, JMJD8, PLP2, LOC283335, STAT6, ZBTB45, UBXN11, FOXK1, CDK9, NECAP1, GGT6, PRPF40B, SLC25A10, MYOG, PRSS27, IQCE, FOXI1, TAOK2, KCTD5, CSTF2, WASF2, GFRA3,
SEH1L, MOB1A, CDC50B, INF2, NCOR2, CASQ2, TMEM201, PSMB3, NSUN2, AP1G1, NLRP2, HMGA1P4, GGCX, PRKAR2A, SETD1B, NFS1, XTBD1, TXK, CCAR2, GPKOW, CAPNS1, LEMD2, ALG10, CEL, MAGEB2,
SERINC2, CD8A, SLC10A3, PARS2, ACACA, RTP3, ATG13, TEAD3, PBX2, TBC1D13, RBBP8NL, TCOF1, CYP11B2, PABPC4, POLR3E, ASCC2, CD276, UBAC1, TOMM34, CPSF7, NIPAL2, PCBP2, EIF4G2, DPM2, SKP2,
GBF1, PCDH19, MPP2, PAXX, TSR2, ADGRG1, TMX2, GNG5, SPRYD4, GID8, CLINT1, LOC100507221, ZNF646, PLEKHH3, LY6D, FOXK2, CCDC137, AMOTL1, FBXO27, PLEKHM2, EMC10, CLSTN1, HDAC6, PRMT6, STK3,
ADIPOR1, ALOX12, ABCB9, IMMT, SLC25A51, ATP2A2, ZFP42, CYP1A1, SNX19, GIPC1, PRMT2IP, SUDS3, CENPB, ZER1, SLC38A10, GABARAPL3, SF1, SET, MYBBP1A, TK1, FXYD5, CHMP1B, HNRNPAB, BRMS1, YWHAE,
PSMB7, RAB3IL1, PTGES, ESX1, TCHP, CARNMT1, LRRC46, MAP3K9, FLOT2, DCTN1, ZNHIT2, RMND5B, CATSPERZ, MMP12, LASP1, EMG1, CLTRN, DNAJA1, ARF6, PYM1, DDX59, NUP160, RAB36, SALL4, KLC2,
FA2H, GSR, UBE3C, S100A10, PYGO2, AP2A1, KRT40, CCDC142, PPDPF, VANGL1, CENPBD1P, SAGE1, JUP, NF2, HOXA3, CLMB, NCDN, TTPAL, TPX2, THOC1, KCNK2, NCAPH, ARFGEF1, SLC7A10, KCNJ5-AS1,
DLG3, PHYHD1, CD101, CXCR2, CDH5, HROB, SPINK5, CFAP47

Low expression (853):
SUPT4H1, TEX12, SLC10A2, PRDM15, SERTM1, CEP290, TTC3, MEP1B, DMBT1, JMJD1C, CXCL11, ESCO1, HBB, LOC100132735, MKKS, GREM1, OR12D3, FCRL4, FPR1, MGC15885, TMEM169, CLRN1, SH2D1A, CEP85L, ARID4A,
SPATA19, SAP30BP, KCNA2, SLC26A7, SIGLEC6, ACAA1, MIB1, BOD1L1, TRAV12-3, PMS1, PRND, ZNF37A, CABS1, OTUD7A, LOC284865, USP16, LCORL, ADCY5, ANKRD26, CLDN15, ZNF248, ZNF25, PDE1C, GABRB2, CLDN17,
ITK, KLHL4, FOXG1, TTLL13, TMPRSS15, RIF1, NETO1, H2AP, LOC100130503, NTNG1, CBLL2, XIST, TAS2R41, CACNB2, RBMXL2, PPIG, TRAV9-2, GAL3ST3, SLC26A4, CFAP46, SLC5A7, TPR, CSRNP3, ARHGAP6, PIBF1,
KLHL6, LINC02907, PPP3R2, LCE3D, CLPS, ASB4, ABCB1, TEDDM1, LTN1, OR14J1, PBOV1, ZMAT4, CEP350, SLC18A2, LARP7, CCDC62, PLPP4, CD200R1, OSBPL8, SYNJ1, LOC339975, SEC31B, KCNIP1, ASB14, PHF3,
ATRX, IHO1, CYP2B6, ZAN, ZNF267, LOC100506585, LPA, URB1, NXPH2, RFX4, FPR2, AMBN, ART3, SV2B, GRM2, EPHA5, EIF5B, PRPF40A, LOC100506124, EDNRA, IL5RA, KDM6A, LOC284798, STAB2, ADGRB3,
ADAM22, RALYL, PAX3, ADAMTS2, ZNF33A, CLDN20, LY86, DRICH1, LINC00313, MEI1, CBLN4, ZNF678, HOXB5, BCORP1, DKFZP434A062, IGKV1D-8, BACH1, CYP2R1, NOS1, CD247, SGCD, NKX3-2, SLC22A14, GJD2, ANGPT2,
TIMM13, MTNR1B, ANO4, SLC12A1, FAXDC2, EFCAB13, HSD3B1, CA14, HTR2A, ZNF396, ZNF564, IAPP, MIR1-1HG, RNF180, SMC6, APC, CNTFR, LRRC31, ACOX1, GARIN5B, CEBPZ, CALHM1, LOC100505622, GRPR, NLRC4,
LMNTD1, OR2F2, DSCR10, KRTAP9-4, VEZF1, ZNF569, PPP1R14D, CCDC81, GP2, GPR82, LRRTM1, DPH3P1, FSIP2, CASKIN1, EEA1, CIRSR, LOC285847, C8orf34, RUNX1T1, CLEC3B, TRPC2, RGS13, MST1, TASOR2, ZNF430,
ADGRL1, IGHV1-69, COL25A1, CDH17, CFAP157, PROKR2, FAM107A, VPS13C, LSAMP, MAGEC2, ZBTB41, CHD9, CEP162, LINC02909, PRPF18, MALAT1, MYL3, SELE, ABCA4, H4C5, CER1, INO80C, OPCML, ARSK, PTH2,
C2CD2, GNRH1, SLC4A4, AGBL3, SGO2, SLC7A4, SECISBP2L, LOC339166, MAMSTR, TRDC, B3GALT5-AS1, ATXN3L, PHIP, COL4A3, GC, FOXP2, SEMA5B, GIMAP1, D2HGDH, ADGRG4, PYROXD1, RB1CC1, PCDHAC1, AKR1D1, LOC339568,
TRAV16, ZNF253, TFF3, CWC22, FNDC1, LOC100271832, AXIN2, SMC3, CENPC, TCL1A, KRABD5, PTPRC, TFF1, NAALAD2, PDZD9, HEPH, NDNF, DDX25, COLEC10, SIGLEC11, PIGF, BDP1, DIXDC1, OR51B4, LOC100132356,
NPFF, TRAV27, KIF12, TERB2, PLK5, STARD9, DPEP2, ZNF680, SCRG1, N4BP2L1, KLHL40, HOXD4, UBAP1L, STOML3, SLC9B1, MCF2, CDC14A, CLDN18, PCDHGB6, FOXE3, OCA2, PLEKHG7, GHRHR, TNFAIP6, SLC6A12,
KIF5A, CACNA1E, DDX53, RSF1, GABRG1, CHST13, RBBP6, REV3L, LINC00189, LOC100506274, HOXD-AS2, HSD17B2, PDE10A, CD69, LOC100128993, UPF2, ABCA8, MYD88, GCC2, TTR, SENP6, GPR6, ZNF708, LOC100506476, LINC00574,
STGC3, KCNE4, PLAC4, DSCR8, HHIP, FREM1, WDR11, TRAV8-3, OR8G1, ANKAR, LOC285819, IGIP, KRR1, AQP4, TAFA1, ASPN, TLR8-AS1, SUGP2, ENKUR, LDAH, DNAH10, PRSS37, FNDC5, CHAT, STPG4,
ASXL3, AADACL2, PLA1A, SCAMP1, MED12L, MAPT-AS1, CILP, ZNF570, ZNF493, PLP1, KIF5B, THY1, IGKC, LOC100506882, NPHP3-AS1, RUBCNL, ALK, MRPS23, TESPA1, STXBP5L, HECTD1, CTAGE1, BMP15, SPON1, ERC2-IT1,
APOC1P1, SLC30A3, DEFB125, PABPC1L2B, DRP2, HCG4B, PLAC9, ZNF345, SCN4B, GALNT17, CCDC186, CLRN3, SEC62, GPR21, TLR10, NAA38, ROBO2, NIBAN3, CCDC178, SEMA4G, CXCL5, DMXL1, ZNF280D, HRH4, NSUN6,
ZMYM5, RAB9BP1, GRIN2C, LOC100129620, MINDY3, ST8SIA2, CASP5, ZDHHC15, ASB16, ZNF625, NLRC3, TREM2, AQP10, FAM13A-AS1, GRP, DCSTAMP, SLC6A3, HAPLN1, PJVK, ERC2, TMEM50B, ZC3H12B, GKN2, GABRB1, NPY5R,
LOC285593, OPN4, DNAI2, VTN, LIX1, TMEM235, MAP3K19, SMARCAD1, CCDC18, ADAM18, OTOGL, SMPX, PPDPFL, GIMAP8, PABPC4L, GPR52, ZFR2, PAXBP1-AS1, ACTL7A, TAS2R13, VIP, TNFRSF13C, PCDH17, CADM2, LOC100507283,
LALBA, CACNB4, LOC284395, IGLV7-43, MTCL3, SPATA31H1, CDH7, GPRIN3, SSR4P1, PTGDR, ZNF420, LINC01561, TMPRSS11D, ARID4B, ADCYAP1, CEP295, VN1R1, HOXB2, ZC3H7A, FIGN, PTGIS, RANBP2, CATSPERB, ST7-OT4, IMPG2,
GPR15, CDK5RAP2, KIAA1328, C10orf88, P2RY4, PNISR, KRTAP2-4, PCDHB15, TMEM132D, EML5, CEACAM3, MYRIP, ERGIC2, CADPS, ZNF497, ZNF148, TMEM196, CNTN4, FEZF2, LAIR1, FCN3, GUCY2C, FBN3, OVGP1, TTC14,
RFX6, DYNLT2, PTPRD, NPY2R, ZNF107, LSMEM1, DNAJB14, POGLUT1, CD1C, SLC25A31, BNIP3, CCDC7, C4BPA, DPPA4, OR1J4, NUDT10, SGCE, PRF1, LOC648691, SCAF11, HOXB4, MZT2B, PNPLA5, ZNF292, PTGER1,
LYZL6, SLC24A3, DCT, SLC6A7, FOXN2, BTG4, ZNF184, TNR, AURKC, ANKS1B, KCNJ1, WNT9B, TMPRSS2, COL3A1, MEIG1, ZSWIM2, ZNF480, FCAR, PDE11A, ZNF438, PDE1A, TSIX, LAG3, LIPJ, GLIPR1L1,
NXPE1, ID2, RCAN2, ZNF626, KLK15, EFNB3, KCNJ8, KCNA4, FAM32A, CYP2E1, LOC100130111, ZNF850, TPSAB1, ZNF607, ATP13A4, HPX, ZNF85, PSMA8, RLIG1, NEK1, DISP2, ZNF546, LOC727924, LRRC14, P2RX1,
NWD2, PAXBP1, NOSTRIN, LRRN4, SPATA31D1, SLTM, AQP4-AS1, SCAF4, LOC155060, MSH4, ADH1B, TRAV12-1, SCUBE3, WDR49, GOLGB1, GHSR, LYVE1, OR10A4, INTS4P1, HBD, PCDH10, PET100, HNF1B, BMP2K, SAG,
ZNF197, IWS1, MAGI2-AS3, C18orf54, OR51B6, ZNF684, ADAM12, CFAP221, ZBED6, RMST, TRHR, NEK8, SPEM2, ADORA2A-AS1, HHATL, SYN3, HNRNPA3P1, GH1, CSPG4, PCMTD1, LINC00597, CLVS2, GALNT15, NCKAP1L, DNAJC1,
CUL2, TCEAL2, LOC100505658, CD81, IL22, FECH, LOC171391, ASPG, NLRP9, MRPL34, NEXN-AS1, CEP83, NKTR, JAM2, NIPBL, PDYN, ZNF100, IFNAR2, N4BP2L2, NLRP8, GBA3, PRM1, LOC100505498, MOS, LCN15,
FGF14-IT1, GPR35, CYP21A2, SLC39A6, STAC2, PTGFR, AGPAT4-IT1, KIR2DL4, IDI2-AS1, LOC100130691, PDCD5, SCN1A, PPFIA2, BCL2L15, GUCA1A, ZFYVE16, OR1F1, SSX3, MIR7-3HG, LIN28B, LPAR4, POFUT3, OPALIN, ESF1, NLRP11,
SCARNA17, MAGEB4, TAOK1, SNX16, ZNF800, FAM171B, CD163, CRY2, PLD5, CD38, SPMIP2, CSF2RB, MTIF3, LOC100506405, PRKG1, AMT, ELP2, FBXL21P, RTTN, CYP2B7P, M1AP, KRTAP13-1, EDNRB, SGTB, ATRNL1,
DISP3, BRWD1, GIPC3, SORCS3, DLGAP2, KANSL1L, INSIG2, TLR8, DIPK1C, SPINK6, RAB39B, RFPL3, CYP27A1, RFTN2, ASPM, MICOS13, CYP3A43, MMP8, MANEA, SLCO2B1, RBM17, RAB24, CCDC112, LILRA5, ZNF738,
GRIK1-AS2, ZNF771, NEMF, FXR1, RARRES1, SYNDIG1, TLL1, RHOXF1, LINC00466, GRIA4, DCAF12L1, NCAM1, ZNF451, ECSCR, ZNF277, LCE1B, MS4A1, LOC100130950, MMP26, SETDB2, H3-3B, CACNA1H, CFAP210, KIN, CIB2,
PIRT, TRAPPC8, CPXCR1, FGR, TMEM72-AS1, ARL5B, ADCY2, MS4A7, FBXO11, SUN5, CYP8B1, IP6K3, ZNF846, ADARB2-AS1, LOC253044, GRIK1, GNPTG, S100A7A, CD27, GABRB3, LOC100130872, DDI1, LOC643355, RGS8, KDR,
CCDC66, UBA5, S100G, CXCR1, SLC30A10, GAD2, DENND10P1, STAM, OR5J2, CABP4, MGAT5, CCNB3, SPRR4, ARHGEF25, SYN2, G6PC2, SLC22A3, HSD11B1L, FOXN4, TMEM106A, TBX21, CAND2, TMPRSS6, TMEM151B, PPP1R12A,
BCLAF1, ANGPTL6, KRTAP4-7, LOC145837, LOC100507194, TMEM161A, RGS4, AVPR1B, MORC1, CPED1, RSRP1, ATP8B5P, PKLR, LOC100507654, MTUS2, ZNF606, RCVRN, KLRG1, ADAM2, IL11, LINC00589, SPINK7, RHAG, COMMD6, TVP23A,
LRRC55, KCNE3, GSG1L, SLIRP-OT1, MEGF10, ZFP30, CCDC197, KRTAP3-2, ANKRD19P, CECR3, FKBP1B, CD300LB, TAF3, NME9, CXCL12, ARHGAP36, BPIFA1, PLPPR5, CCN4, SIGLEC1, HCG18, HBBP1, KLHL1, ZNF599, CDH19,
SLA, LOC284561, WNT16
